MCF7
Homo sapiens, Enrichr library DepMap CRISPR GeneDependency CellLines 2023

Set type: genes whose CRISPR knockout reduces the fitness of a cancer cell line
Resource: https://depmap.org/

Genes (472):
AARS2, ADGRE2, ADNP, AHCYL1, ALKBH7, AMBRA1, AMPD1, APPBP2, ARHGAP11A, ARID2, ASCL1, ATF1, ATIC, ATP2B4, ATP5MC1, ATP5ME, ATP5PF, ATP5PO, ATXN7L2, AURKAIP1, BAP1, BCAS1, BCDIN3D, BDH2, BIRC2,
BMP7, BRCA2, BRD2, BRMS1, BRPF1, BTAF1, BTBD7, BTBD9, C16orf95, C17orf58, C1QBP, C2orf68, CA5A, CACNB3, CACYBP, CASC3, CBX1, CCDC181, CCDC184, CCDC43, CCDC74B, CD101, CELF1, CEP85, CERS2,
CFAP276, CHKA, CHRM4, CHST8, CHTOP, CIAO2A, CIART, CIC, CIMAP3, CIRSR, CIT, CITED2, CITED4, CKS2, CLCC1, CNOT9, COA5, COASY, COIL, COQ2, CORO6, COX10, COX18, COX4I1, COX5B,
COX6B1, COXFA4, CREBBP, CRYGD, CS, CSH2, CTDNEP1, CTLA4, CTXN1, CYB561D1, CYC1, CYP24A1, DBI, DDX39A, DENND2C, DENND4B, DHODH, DHX40, DOT1L, DPM2, DUXA, EAF1, ECSIT, EED, EEF1A1,
ELMOD3, ELOF1, EMC4, ENSA, EPOP, EPS8L3, ESR1, ETNK1, EXO1, F2, FADD, FAR2, FARS2, FASTKD5, FBXW9, FCGR1A, FERMT2, FOXA1, FPGS, FRG2C, FUBP1, GABARAPL2, GART, GATA3, GATAD2A,
GCSH, GIP, GLIPR1L1, GLRX5, GNA11, GNAI3, GNAQ, GOLGA6B, GOLGA6D, GOLGA6L6, GOLGA8R, GPAT2, GPX8, GRHL2, GSTM3, H1-2, H2AC21, H2AC7, H2AC8, H3C4, H3C7, HAP1, HAPLN2, HARBI1, HEATR6,
HECTD1, HENMT1, HIGD2A, HJV, HMBS, HNRNPA1L2, HOXB5, HSD17B12, HSD3B1, HSF1, HUS1, HYDIN, ID2, IGSF3, IL12RB1, IMPDH2, INS, INTS10, INTS13, INTS14, INTS15, INTS4, ISYNA1, ITGAV, ITGB5,
JMJD6, JUNB, JUND, KAT7, KCNA10, KCNJ9, KCNK7, KDM5C, KIAA1143, KIF14, KIF18B, KLHDC8A, KMT2A, KMT2D, KMT5B, KRABD5, KRAS, KRT31, KRT8, KRTAP10-3, KRTAP10-9, LAMTOR4, LAMTOR5, LCE1F, LCE2C,
LDB1, LDLR, LEMD2, LEMD3, LENG1, LGALS9B, LIAS, LIMD2, LIN7C, LRRC37A2, LRRN2, LSM14A, LST1, LYSMD1, MAF1, MCMBP, MDH2, MDM2, MDM4, MEAF6, MEN1, METTL15, METTL17, METTL2B, MICOS10,
MLLT11, MOV10, MPV17L2, MRPL1, MRPL14, MRPL17, MRPL18, MRPL19, MRPL20, MRPL23, MRPL28, MRPL44, MRPL46, MRPL47, MRPL48, MRPL50, MRPL54, MRPL58, MRPL9, MRPS18B, MRPS25, MRPS26, MRPS28, MRPS30, MRPS31,
MRPS35, MRPS6, MRPS7, MT1X, MT2A, MTRF1L, MYBPHL, MYO18A, NAMPT, NARS2, NCOA3, NCOA6, NDUFA13, NDUFA2, NDUFA6, NDUFA9, NDUFAF3, NDUFAF4, NDUFB1, NDUFB11, NDUFB2, NDUFB4, NDUFB6, NDUFB8, NDUFC1,
NDUFS1, NDUFS2, NDUFS3, NDUFV1, NFE2L3, NFKBIE, NME2, NMNAT1, NPL, NPM1, NRAS, NSUN4, NUDT16L1, NUDT17, NUTM2A, ODF1, OGA, OLFML3, OR1E2, OR2T2, OR4C46, OR4D2, OR4K1, OVGP1, PACS1,
PALB2, PAQR6, PARD6B, PARS2, PC, PDCD5, PFAS, PHF12, PI4KB, PIAS4, PIGY, PIK3CA, PIWIL3, PLAC9, PLEKHB1, PLEKHM1, POGZ, POTEH, POU2F1, PPM1D, PPM1E, PRCC, PRDM10, PRDX2, PREX1,
PRKACA, PRR11, PRRC2A, PRUNE1, PSPC1, PSRC1, PTGES3, PTMS, PTRH2, PTTG1, PYURF, QRICH1, RAB11A, RAB6A, RBM15, RCC1L, RCE1, RCOR1, RELA, RFK, RHOF, RILP, RIN1, RING1, RMND1,
RNASEH2A, RNF168, RPL13A, RPL15, RPL21, RPL23A, RPL35A, RPL36A, RPL6, RPL7L1, RPP25L, RPS10, RPS2, RPSA, RPUSD4, RRAGA, RRAGC, RRN3, RSPH9, SAMD4B, SCG5, SCNM1, SCYL1, SDF2, SDHAF1,
SDHB, SETDB1, SGCE, SH3GL1, SINHCAF, SIVA1, SKIC2, SLC25A24, SLC25A26, SLC31A1, SLC38A2, SLC3A2, SLC4A7, SLC5A5, SLC6A17, SMG1, SMG8, SMIM5, SMIM7, SMPD4, SMS, SNRPD3, SOWAHC, SPRR1B, SPTLC2,
SPTSSA, SSBP3, STX10, STX4, SUMO2, SUZ12, SV2A, TACC3, TADA2A, TAF13, TAFA3, TBX2, TCERG1, TCF7, TCHHL1, TDG, TEF, TEFM, TEX14, TFAP2C, TFAP4, THEM5, THRSP, TIMMDC1, TIPRL,
TLCD1, TM6SF2, TMEM242, TMEM92, TMEM97, TMSB10, TMX2, TOMM70, TRIM33, TRIM45, TRIM9, TRMT61B, TSFM, TUBD1, TUBE1, TUFM, UBA6, UBE2H, UBE2Z, UBR5, UPK2, UQCRB, UQCRQ, USP32, UXS1,
VEZF1, VOPP1, VPS37C, VTI1B, WARS2, WASF2, WDR36, WDR48, WDR70, WDR83OS, WDTC1, XYLT2, YJEFN3, YME1L1, YWHAG, YWHAZ, ZBTB12, ZMYM2, ZMYND8, ZNF217, ZNF687, ZNF688
